Organism: Homo sapiens
Source: Gene Ontology annotations
Aspect: biological process
Evidence codes: IEA electronic annotation

Genes annotated directly (1):
- LEP (leptin): involved in, IEA

GO term: positive regulation of fat cell apoptotic process
Any process that activates or increases the frequency, rate or extent of fat cell apoptotic process.
Identifier: GO:1904651
Synonyms: positive regulation of adipocyte apoptotic process; positive regulation of adipose cell apoptotic process; up regulation of adipocyte apoptotic process; up regulation of adipose cell apoptotic process; up regulation of fat cell apoptotic process; up-regulation of adipocyte apoptotic process
Parent terms: is a positive regulation of apoptotic process; is a regulation of fat cell apoptotic process
Regulates: positively regulates fat cell apoptotic process
